# sno(s)RNA-containing ribonucleoprotein complex

Organism: Sus scrofa
Source: Gene Ontology annotations
Aspect: cellular component
Evidence codes: IBA biological aspect of ancestor; IEA electronic annotation

A ribonucleoprotein complex that contains an RNA molecule of the snoRNA family and associated proteins. Many are involved in a step of processing of rRNA molecules: cleavage, 2'-O-methylation, or pseudouridylation, but other RNA types can be targets as well. The majority fall into one of two classes, box C/D type or box H/ACA type, which are conserved across eukaryotes and archaea. Other members include the telomerase RNA and the ribonuclease MRP RNA.

Genes annotated directly (4):
- NOP56 (NOP56 ribonucleoprotein): part of, IEA
- NAF1 (nuclear assembly factor 1 ribonucleoprotein): part of, IEA; IBA
- MPHOSPH10 (M-phase phosphoprotein 10): part of, IEA
- NOP58 (NOP58 ribonucleoprotein): part of, IEA

Further genes annotated to more specific terms (21):
DKC1 POP1 FBL RRP9 GAR1 POP5 C18orf21 POP7 RNase_MRP RPP30 A0A287B0N5 SNU13 RPP25 A0A287AJR4 NHP2 NOP10 RMP64 FBLL1 POP4 RPP38 RPP25L

Identifier: GO:0005732
Parent terms: is a ribonucleoprotein complex
Child terms with annotated genes: ribonuclease MRP complex (11); box H/ACA RNP complex (5); box C/D RNP complex (7)
